Succinic Semialdehyde Dehydrogenase Deficiency
Rattus norvegicus, SMPDB, Enrichment Map gene sets

Identifier: SMP0000567
Note: members projected from human orthologs

Genes (19):
- Abat (4-aminobutyrate aminotransferase)
- Aldh5a1 (aldehyde dehydrogenase 5 family, member A1)
- Cad (carbamoyl-phosphate synthetase 2, aspartate transcarbamylase, and dihydroorotase)
- Cps1 (carbamoyl-phosphate synthase 1)
- Gad1 (glutamate decarboxylase 1)
- Gclc (glutamate-cysteine ligase, catalytic subunit)
- Gclm (glutamate cysteine ligase, modifier subunit)
- Gfpt1 (glutamine fructose-6-phosphate transaminase 1)
- Gls2 (glutaminase 2)
- Glud1 (glutamate dehydrogenase 1)
- Gmps (guanosine monophosphate synthase)
- Gnpnat1 (glucosamine-phosphate N-acetyltransferase 1)
- Got2 (glutamic-oxaloacetic transaminase 2)
- Gpt (glutamic--pyruvic transaminase)
- Gsr (glutathione-disulfide reductase)
- Gss (glutathione synthetase)
- Nagk (N-acetylglucosamine kinase)
- Ppat (phosphoribosyl pyrophosphate amidotransferase)
- Qars1 (glutaminyl-tRNA synthetase 1)
